Organism: Homo sapiens
Source: Enrichr library Jensen TISSUES
Set type: genes or proteins expressed in a tissue or cell type
Resource: http://tissues.jensenlab.org/

Genes (40):
NXNL1, MYO3A, PRH2, CEP78, UNC119, IFT88, GUCA1C, CCDC126, RP1, SAMD11, CCDC66, FIZ1, PRPF4, SLC24A1, CNGA1, GUCY1A2, ARL3, USH1G, TIMELESS, BBS4, IQCB1, KIF3A, MYO3B, KLC1, PRH1,
PCDH15, SLC25A40, SLC24A2, CPLX4, CLUL1, PDE6H, PCARE, BBS5, ADGRV1, NXNL2, ZPR1, BSN, PIF1, ZBED4, BSDC1

Set: Photoreceptor_cell
